# Viral_Bryan06_30genes

Organism: Homo sapiens
Source: GeneSigDB
Tissue: Viral
Study organism: Human
Platform: Custom Oligo Array
Source paper: PMID 16476973, Table11

Table 1. Expression of genes altered significantly in the S phase compared with the G0/1 phase of the cell cycle *Mean values from duplicate trials. **Genes that were confirmed by qRT-PCR.

Genes (30):
TNFRSF1A SIVA1 TK1 GTSF1L FOSL2 IL1B F2R TNK1 IGFBP5 PPARD SNAI2 RRM1 PIM1 KPNA2 FRZB PDGFB PTN ARHGAP5 GPATCH3 APC MMP2 TUBA1B DNM1 PKMYT1 PCNA
GNA13 NRG1 TPBG JUN PTGS1
